Organism: Mus musculus
Source: MSigDB 2026.2.Mm, tumour phenotype ontology

Members (138):
Fzr1, Zeb1, Nsmce2, Prkdc, Prf1, Tcf7, Dkc1, Rc3h1, Smad4, Lats1, Skil, Met, Hprt1, Fen1, Sf1, Mdm2, Spi1, Lig4, Mgmt, Frmd3, Cdkn1a, Acp3, Aip, S100a4, Fshr,
Gcgr, Ifng, Trp53bp2, Runx1, Sirt2, Eaf2, Tcf3, Hic1, Ldah, Nf1, Fbxo4, Pcsk2, Msmb, Fancf, Per2, Pcsk6, Mlh1, H2ax, Ret, Prdm2, Hace1, Nkx3-1, Mtf1, Pml, Nf2,
Brca1, Nr0b1, Ing2, Hmgn1, Cdkn1b, Ndrg2, Bap1, Pms2, Lzts1, Prl, Fdxr, Atad5, Pinx1, Ccdc80, Mcm9, Xrcc6, Tom1l2, Tnk1, Rb1, Trp53, Stk3, Stk38, Actb, Stat1, Dnd1,
Cdc73, Cop1, Thrb, Mcm4, Trim62, Mir146, Gpx7, Apc, Etv6, Brca2, Pole4, Trp73, Braf, Nbn, Prdx1, Kras, Cul9, Cdkn2c, Foxo3, Becn1, Kitl, Bhlha15, Cdk5rap2, Smarca4, Helq,
Hras, Cav1, Sav1, Chd2, Abraxas2, Men1, Inha, Sptbn1, Egr1, Brip1, Pten, Dclre1a, Ikzf1, Rint1, Ppard, Gon4l, E2f1, Pomc, Epm2a, Cdkn2a, Ar, Rad50, Htatip2, Prlr, Rnf8,
Uimc1, Msh2, Mcm8, Msh5, Bmf, Prkar1a, Trim37, Atm, Tbrg1, Pold1, Trp53bp1, Srpx, Drd2

Gene set: MPT_INCREASED_GLAND_TUMOR_INCIDENCE
greater than the expected number of tumors originating in a gland in a given population in a given time period
Exact source: MP:0010288
